# KARPAS422

Organism: Homo sapiens
Source: Harmonizome dataset CCLE Cell Line Gene Expression Profiles
Set type: cell line
Association: gene-cell line associations by differential expression of gene across cell lines
Measurement: gene expression by microarray

Human B cell lymphoma cell line; established from the pleural effusion of a 73-year-old woman with B cell non-Hodgkin lymphoma (intraabdominal, diffuse large cell lymphoma, refractory, terminal) in 1987. (BRENDA Tissue and Enzyme Source Ontology, BTO_0004981)

High expression (966):
NAPSB, SLC6A16, IFNB1, OVOL3, HAO2, CATSPER2, DZANK1, IZUMO4, ESR2, SIGLEC10, EED, TRANK1, FCGR2B, ALOX5, MOB1A, PNPT1, ATM, MYRIP, ITIH4, INO80C, PSME1, PPM1K, ZNF160, MEGF9, POU2AF1,
APC, PPP2R1B, FCRLB, GASK1A, PDGFD, TMEM38B, FBXO39, XAF1, CRLF3, FCRL2, LOC100505622, RASSF2, DTX3L, FFAR1, SHFL, EIF4G3, NT5C3A, TREX1, HECA, BLTP1, MNAT1, MX2, ATOSA, ELL3, GCH1,
GPR18, MARCHF8, RUBCN, SNRNP27, STAT2, MAPRE2, MYD88, CAPS2, ISG15, SP110, SAMD4A, PROX2, TNF, FAM76A, TRMT5, VAMP1, LAMP3, LSM6, GEN1, PARP10, BPTF, RSAD2, C1orf220, IGKV1D-8, TAL2,
KCNV2, CCSER1, C11orf65, LOC100507330, POMGNT2, KHDRBS2, KCNAB3, RALGPS2, NPAT, ZC3H12D, SERPINA9, CREBZF, TRIM21, OPRL1, SENP5, FCRL1, DHX58, ARID4A, GARIN1A, IRF7, RAD51B, EHD3, ZNF490, RPS6KL1, GNA13,
THTPA, NLGN4X, CHRD, ZNF611, STK17B, SOBP, HTR3A, SP140L, CMPK2, CCDC88A, SCLT1, POU2F2, PCDHGC3, FBXO41, WDR27, MAP2K6, PHF6, GORASP1, TTC21A, ARHGAP44, ZNF701, IFNLR1, CDV3, CUL5, ACAP2,
LAP3, GNG2, RGL4, SP140, CARMIL3, TMEM18, SPX, ENDOU, MYBPH, CD1C, TLR9, RAB39A, DNAI1, KCNMB4, ZNF600, MRE11, EIF2AK2, LOC155060, HEXA-AS1, WDR19, RBM38, KLF12, NEK9, OR10A3, ZNF137P,
CD37, AKAP11, ZNF70, ABCA11P, MED17, ITPKB, SNX30, CD79B, KPNA5, SPTLC2, ZNF276, ZRSR2, ATG2B, OSBPL3, PRMT9, MEF2A, PCDHGB5, C19orf73, VTI1A, TG, MS4A12, FNDC1, FAM218A, LGALS13, MSANTD4,
CWF19L2, FCRL3, AGBL2, SELENOO, HMCES, MLH3, AASDHPPT, DLEU2, TANK, ENTPD4, FANCM, MKNK2, LRRK1, ATP1A1, TMEM135, TOB2, PLCG2, ELK4, CNTRL, TRAV12-1, IFI35, ZNF763, CTRL, LOC100505501, ANKRD49,
DLGAP3, PNO1, BCL6, DMAC2L, ZNF665, LRCH3, SMIM14, RNASEL, CHIC1, FAM76B, SNTA1, ACAT1, GUSBP5, ST6GAL1, MARCHF1, TRAF3, ZPBP2, NOL4, MX1, RIGI, MIDEAS, ZNF549, LOC100507250, LOC100507006, TDRD6,
CCDC78, BAZ1A, MTMR8, ZZEF1, TAP1, METAP2, UBE2L6, RNF19B, ZNF839, TMEM106A, CFAP70, VCPIP1, RNF38, LOC100507424, LOC284632, NIN, EML6, SMARCB1, DLGAP1, SS18L2, MFHAS1, VPS13C, TAF4B, AFTPH, HECW1-IT1,
MTMR12, TLR1, KIF5A, ULK3, CRIP3, ZDHHC23, MAPK10, FYTTD1, ATXN3, RGS13, PARP15, DCAF5, ZNF564, TRMT11, CHURC1, ADORA2A-AS1, ERMN, HTRA4, BCAS4, ZNF804A, GJA10, TOP1, KDM4D, MILR1, RGS19,
PTPRT, CCL4, MYO9A, PLEKHA2, CFAP44, SYVN1, TBXT, ZNF547, AHSA2P, RFC3, POLR1HASP, USP25, CDK5RAP3, ANKRD44, RERE, TXLNB, SLC25A27, LPP-AS2, ITSN2, PARP12, CD19, SETDB2, RRN3P3, CCDC82, LOC100506071,
TRIM61, ARHGAP25, ACCS, BFSP2, SIK2, LINC00487, PPP1R3E, RASGRP1, SSTR2, LDB3, RBM43, BCL7A, BTBD1, TMEM198B, IFI6, HLA-DOB, RNF31, CDC40, STIMATE, FAM43A, ZFAND4, ZBTB37, HELZ2, SLA, ZNF766,
AMELY, ZNF333, PSMA3-AS1, GH1, JADE2, PTPRJ, PTPN18, ZNF586, RHOBTB2, ZNF480, SP100, YJEFN3, FBXO33, METTL14, TMEM156, L3MBTL4, PPP1R12C, QTMAN, NEU3, DTX1, ZNF211, LTA, NF1, ASMTL-AS1, TRIM22,
IGSF6, FCRLA, FAM167A, LOC286149, SGPP1, EXOC5, LINC02880, TRIM69, ZCCHC2, RAD50, ELMO2, DNAJC27, ZNF236, SAMD9L, IKZF3, ZNF18, DDHD1, ZBTB26, LNPEP, TNNI1, LRRC39, CEP295, LRRC46, IMP4, SETD2,
MAPDA, DNASE1L2, DNHD1, ZMYM6, EIF4ENIF1, CLMN, TSPYL2, NAF1, SHISA5, ARFIP1, MED18, PKD1L1-AS1, OAS2, KMO, RGSL1, PPID, STIM2, ZHX2, CDK14, CCDC69, TRIM5, ZNF780A, MCCC1, PHF8, TSKS,
IRF9, PITX1, PLEKHA8, NPBWR1, PARM1, LRRC4, THAP7-AS1, NEUROG2, DORIP1, USP45, CCDC17, SWSAP1, ZNF8, RPGRIP1L, PHF11, CREBRF, CEND1, MAX, GPR75, KCNN3, ZNF169, AP5M1, MTCL2, TBCC, AFF2,
KBTBD8, ZUP1, KCNK12, ZBTB25, PRMT5-AS1, TMEM107, EEPD1, ADAR, ALKBH8, ATP11B, QTRT2, MAP1LC3C, OAS1, SFMBT2, BRWD1, CENPC, SAMD9, PTPRC, ENHO, LINC00310, ABTB1, BMX, DNAAF10, APAF1, INE1,
ATXN7, CAMP, ZNF106, CCDC88B, PAPOLG, GNGT2, CPLX3, DSC1, DDI1, FBXW2, PUS10, PXK, HLA-DQB2, LOC100133039, ZDHHC21, JAKMIP2, WDPCP, DRICH1, ACTR2, USP34, EPSTI1, SIX4, CHIA, CHD3, ZSCAN29,
ZNF827, KCNJ14, ZNF563, ZNF2, FLJ21369, RPIA, FLT3LG, PLEKHF2, CHD8, POLD4, ACTR8, UBXN1, C19orf44, ZKSCAN7, ZNF318, DDX10, ZNF718, SOCS4, MIR3682, BICDL1, TFEB, LOC284837, C16orf46, LINC00324, NUBPL,
OSBPL10, IDS, POU2F1, SLC66A2, DAPK2, IFI44, ZC3H13, KIAA1210, SPAG11B, LINC00852, ATE1, HERC6, LAMTOR5, TMEM229B, LOC100505564, MCF2L2, SLIRP-OT1, SRSF8, MAP2K3, LY86-AS1, TNFRSF13C, AP4E1, CHCHD10, SLC35D1, AGL,
PSMB9, ZSWIM3, VCPKMT, TMA16, ZNF558, RSKR, DCUN1D5, OTUD4, LOC728613, CTSS, TANGO2, STAT5B, MOB1B, ZBTB49, PHF21A, RAPGEF6, STAP1, TBC1D22A, FGD2, CYB5R4, HLA-DRB6, HCLS1, ZNF324, ANKFY1, SMARCA5,
GNB3, LONRF3, PPIEL, KLKB1, CHORDC1, XRN1, RAB30, INIP, TOX2, ZNF446, GTF2E1, ZBP1, E2F5, TINF2, CSK, FBXO38, UHMK1, RUNDC1, DSG1, ISG20, VRK3, SYNRG, MCUB, MMP11, PLEKHG1,
VPS39, IRF3, TLR10, POLR3GL, ZNF347, SHISA8, IPMK, MYH3, PKIG, CAPN14, PLEK, KATNAL2, MAP4K1, LYRM7, NR3C1, ZFYVE26, TUSC2, SMCHD1, PYY2, KDM6B, TRAV8-6, ZNF224, ZNF407, SENP2, LY86,
BRICD5, ZNF780B, BTG2, NEK8, MACO1, HERC1, DGUOK, SPG11, TRIP12, MTA3, OGN, RGS16, ALPK1, PER2, C15orf62, HYCC2, ANKRD34A, ARL11, SUSD6, RCBTB2, SS18, CD180, ANKZF1, SPI1, NFATC1,
IQCF3, SAMD12, PABIR3, HEATR9, MIS18BP1, FOXP1, SOCS1, TRMT13, SMAD2, ABCE1, JMJD1C, NOP14-AS1, DGLUCY, SLX4, GPAM, NLRP4, MBD2, YAF2, SAMD15, RNMT, RNF144B, TAP2, TXLNG, TMEM182, BEST4,
CCDC28A, STAT1, LOC100131564, SMCO1, ANKRD26, LOC100130458, TRAFD1, GMIP, SLC39A8, GHRLOS, AURKC, ASB16-AS1, CDC42SE2, ZNF497, IRF8, CEP57, MSL3, TDRD7, PARN, VAMP2, IGLV5-45, CDC27, RTP4, GPATCH2, CUL9,
GALNT1, FBXL9P, STOX1, BRMS1L, DCAF17, CCDC90B, FGD6, ABI3, CD3G, SNX22, ZNF430, RELCH, CYRIB, LOC100505549, C2orf42, ZNF225, RTN4IP1, RIPOR2, TMEM60, NLK, USP6NL, ZNF14, TEX29, DOK3, PATZ1,
CALHM1, BANK1, AANAT, ZNF44, MRGPRX1, ZNF548, LOC100507634, MFSD8, YTHDC2, RGS8, VPREB3, DBIL5P, RFX7, TMEM126B, ZNRF2, MS4A1, AQP8, LARP7, MAML3, WDFY4, DCAF12, ZNF710, CBLB, SLAMF6, PPEF2,
A1BG-AS1, IFIT1, AMFR, OAS3, DEPDC5, ANAPC10, TRIM35, CDC14A, CELF6, L2HGDH, CAND2, ZSCAN22, APBB3, BECN1, LDAH, MTMR2, SIAH2, SNAP23, CMTR1, FRMPD3, PALD1, RFTN1, POLR3G, WFDC11, SMTNL1,
SLC9B2, FAM53B, ZSCAN23, ZNF264, EMB, GTF2E2, TCL6, RAP1GDS1, CSRNP1, NLRC4, GDPD5, CLVS1, PTPN6, LDLRAD4, ANAPC4, DKFZP586I1420, FAM13A-AS1, EBF1, TRIM41, SNHG20, LOC100129034, TCEA2, PPP1R21, TNIP2, AKIRIN2,
NUDT18, UNK, MAP3K7, C5orf63, LOC100130331, PPP2R5C, TLR7, ATP9B, HDX, ARHGEF37, MAP9, USP2, ZNF383, SCAMP5, ZNF619, LIMD2, ZNF594, TTC7A, ZNF320, IFI44L, PRKCE, ASF1A, RAPGEF5, LRGUK, ZNF136,
CD84, NRDE2, NEMF, UBXN11, ACE, MAMLD1, LGALS14, PRPSAP2, MARF1, ARID4B, CD52, TAF1, ZNF652, YEATS2, GFOD1, PLEKHA3, C3orf62, PCED1B, CD74, RPAP3, OR2H2, CEP68, AMY2B, ZNF580, IKBKE,
ZNF473, SRSF5, HJV, PDE6D, NIM1K, UBR1, YY1, IFIT3, MIER3, SGSM3, IFT54, TNFRSF10A-DT, RBFA, MMP21, IDNK, AMZ2P1, PAPOLA, VNN2, ZNF416, PHTF1, DUSP11, PIAS2, CNBD1, ATP13A3, ZNF583,
MRPS31, FER1L5, LOC100130100, PNOC, CCDC24, ALKBH1, PWRN1, NUP210L, IRAK4, VMA22, CRACR2A, GAB3, TMEM192, FNBP4, MPEG1, ZNF708, SMARCAD1, NOTCH4, KRABD5, THPO, KLHL28, PPP1R2, TMPRSS12, CXorf38, MOB3A,
NSUN3, CBFA2T2, RPF1, XCR1, BIRC6, INPP5D, CCDC136, GTF3A, NSD1, FOLR2, ORC2, SOS1, CTDP1, TMEM86B, TTPAL, LOC648691, MICAL3, CPSF2, RHOXF1, LOC100507534, SYK, NFX1, AKAP17A, MYPOP, PAIP2,
PNKD, PRPF39, OTX2-AS1, AGO3, ZNF71, DMXL1, NGDN, GMPR2, ITFG1, PLSCR2, ATP13A1, CD27, TPCN2, VPS4B, KLRG1, HSF5, DCN, JAML, ABR, CASP9, SARM1, SNORA25, P2RY13, COQ6, LOC100506405,
KDM4C, LOC100128751, ZNF493, MRTFA, BPESC1, FAIM2, MYBPC2, ZNF709, LOC653739, UPRT, TRIM38, PHTF2, CD247, HLA-DMA, MAGEF1, NMBR, COX15, SETX, MAP3K8, CFAP36, ZNF37BP, CDC42, SCAND2P, FBXL20, TRIB2,
C6orf62, BOLL, SCRT1, HCP5, NBEAL2, IFT74, RBM6, TCP11L2, MCOLN2, VGLL4, NPHP3-AS1, ZNF324B, MRPL53, CLASP2, CEP120, MIOX

Low expression (301):
KNOP1, PDE8A, WDSUB1, MACF1, CCSAP, PACSIN2, MICALL2, ZG16, KCTD3, ZBTB8A, FLNB, CHPT1, SH3GL1, DNAJC1, PPIA, EI24, SRPK2, TRIM45, LOC100499489, CREB3L2, SLC2A4RG, FNDC3B, WDR38, RRBP1, CHST12,
MIMS2, HSBP1, GSE1, ST7, LOC93622, GNA12, TUBA1C, H2AX, UNC13B, B4GALT5, GALNT2, TSPO, TENT4B, FAM185A, BMP2K, ANO6, RIC8B, LUZP1, ZNF664, SKI, SELENOW, DSTN, LOC643072, ABHD5, SHD,
PKP4, CARD19, CDYL, TSPAN14, IRF2BP2, SSBP3, ATP1B1, KANK2, MORF4L2, HPCAL1, YBX3, CRYL1, DRAM1, RAC1, CHLSN, SIX5, PLXNA1, SH2D4B, TMOD3, ETHE1, ANXA4, TSPAN4, VPS26B, ZBTB21, APP,
MREG, NACC2, NMRK2, FAM117A, TMEM65, ACSS2, ZHX1, CORO1C, DOCK7, NCK2, DNMT3B, ITSN1, EIF2S2, AGAP1, ALDH3A2, PRKCI, STK3, SETD1B, JADE3, CYFIP1, TP53BP2, NUCKS1, TANC1, IGHV1-2, PYCR1,
ADGRA3, AVPI1, SOCS5, STK38L, ARL2, ANLN, PTPN1, ZNRF1, CAPN2, SESTD1, SSR2, DCTD, CD59, ANKRD9, SLC38A2, GPD2, SLC19A2, ANXA2, GPSM2, ACO1, P3H4, LRRC1, CTDSP2, TARS1, AP2S1,
CERS6, TBC1D8, WWC3, STT3A, ZNF462, SRP68, FNIP2, NBAS, CYTH3, MID1IP1, SLC6A14, ARHGAP21, WDFY3, GSTA3, XYLB, DLG5, SMAD1, MGAT4B, MYADM, PFKFB2, KIF1B, LOC375196, BAZ2B, SIK3, MPZL1,
PIR, ANO10, VPS37B, CCNI, MRFAP1, MYH10, ABHD8, NKX6-1, HS1BP3, GAS2L1, ZNF706, TEAD3, BRI3, PTPRF, RIPOR1, TACR1, GOLM1, C1orf198, AGAP3, CDC25B, KIF20A, NT5DC1, HSPA5, SPNS1, IER2,
PON2, RNF26, SH3PXD2B, PPDPF, C2CD2, RYBP, ATP8A2, ADCY9, SLC44A1, PTTG1IP, CYP4F22, PPP3CC, B3GLCT, COQ2, TRIP10, CTNNBIP1, TEX2, TTYH3, XRCC5, OSBPL1A, GAS2L3, ZNF77, CCDC50, ATP2B4, PSAP,
RBMS1, GMDS, IQGAP3, PRXL2B, YOD1, LRP5L, SUB1, PLP2, REXO2, DDX1, SPTBN1, MGAT5B, EPHX1, IL6ST, HYOU1, STARD10, TES, SNX9, CLIP1, IGF1R, TYRO3, ACER3, CD58, CLOCK, ID1,
TOM1L2, IFTAP, NOL4L, ENOPH1, DLGAP4, CHD2, SLC37A3, GNA11, SNX33, RTL8A, MB21D2, GNPTAB, SH3RF1, CTSB, PRC1, FUT7, HDLBP, PRNP, SGMS1, ACSL1, PLEKHA8P1, SPHAR, NT5DC3, CRY1, BIVM,
MESD, SUN1, HARS2, ACVR1, PIEZO1, TBL2, JMY, BTD, DMP1, EPB41L5, INF2, ARHGEF11, RPL15, AHCYL1, LITAF, ZNF217, LRCH1, ARCN1, CD151, PCCA, SLC37A4, TRIO, NUP54, RYK, PHLDB3,
SNPH, GHITM, ACP6, CTNNA1, SEPTIN8, GIPC1, SEPTIN10, TNP2, EEIG2, CBX5, E2F7, CTNNA2, DSTYK, GAB1, SOCS6, COBLL1, LOC727944, PCDHB8, PURA, ANKRD30BL, ZFAND5, KDELR1, IMPA2, USP53, FLNA,
CASK
